# intermediate coronary syndrome

Organism: Rattus norvegicus
Source: Rat Genome Database disease ontology annotations
Evidence codes: ISO sequence orthology

Precordial pain at rest, which may precede a MYOCARDIAL INFARCTION.

Genes annotated directly (23):
- Ace (angiotensin I converting enzyme): ISO PMID:11451295; ISO PMID:15131005
- Agt (angiotensinogen): ISO PMID:11451295
- Agtr1a (angiotensin II receptor, type 1a): ISO PMID:11451295
- Akt1 (AKT serine/threonine kinase 1): ISO PMID:20467748
- Apoa4 (apolipoprotein A4): ISO PMID:20367977
- Bdnf (brain-derived neurotrophic factor): ISO PMID:16186425
- Crp (C-reactive protein): disease progression, ISO PMID:9761079
- Edn1 (endothelin 1): ISO PMID:14556009
- F7 (coagulation factor VII): ISO PMID:10653827
- Hmgcr (3-hydroxy-3-methylglutaryl-CoA reductase): ISO PMID:18333374
- Itga2 (integrin subunit alpha 2): susceptibility, ISO PMID:15104219
- Itgam (integrin subunit alpha M): ameliorates, ISO PMID:18043994
- Itih4 (inter-alpha-trypsin inhibitor heavy chain 4): ISO PMID:10486281
- Mir126a (microRNA 126a): disease progression, ISO PMID:32595526
- Mir21 (microRNA 21): ISO PMID:32595526
- Mmp1 (matrix metallopeptidase 1): ISO PMID:14675588
- Pappa (pappalysin 1): ISO from CTD PMID:11586954
- Plau (plasminogen activator, urokinase): ISO from CTD PMID:2382605
- Pten (phosphatase and tensin homolog): ISO PMID:32595526
- Selp (selectin P): ISO PMID:21162967
- Serpinc1 (serpin family C member 1): treatment, ISO PMID:8122184
- Sod3 (superoxide dismutase 3): ISO PMID:14592844
- Txn1 (thioredoxin 1): ISO PMID:15749180

Further genes annotated to more specific terms (2):
Icam1, Kcnj8

Identifier: DOID:8805
Synonyms: angina at rest; anginal chest pain at rest; impending infarction; Myocardial Preinfarction Syndrome; myocardial preinfarction syndromes; Preinfarction Angina
Parent terms: is a coronary artery disease; is a Angina Pectoris
Child terms with annotated genes: Prinzmetal angina (2)
